# MAFG (MAF bZIP transcription factor G)

Organism: Homo sapiens
Source: ChEA3 tissue library, endocrine glands
Content: genes co-expressed with the factor in samples of this tissue

Co-expressed genes (300):
EPG5, CDK5R1, RRAGC, CEP295NL, SMCR8, TNFSF9, ADNP2, ZBTB43, ZNF280A, MCTP1, TSC22D2, CREBRF, SQSTM1, CRY1, RP5-1049G16.4, ZNF670, STX3, CBX5P1, SRP72P2, TMED7-TICAM2, GNPDA1, RP11-18B3.2, MPP3, RAB3B, SNAPC1,
PRNP, YOD1, RNF103-CHMP3, MARK2P8, KLHL21, SIRT1, GAD2, FKBP15, LRTM3, RP11-536L3.4, AC004945.1, FOXD1, GEM, RELT, CCNT1, ST13P12, SERTAD2, NFIL3, AC006355.3, GOLGA2P11, USP36, TMPRSS11F, TP53TG5, ZSWIM6, DLX2,
AC093616.4, ADORA2B, CEBPB, CTD-2102P23.1, SETP6, RPSAP52, SNAI1, ZNF878, RP11-397P13.6, ZNF207, ULBP2, SPATA25, LRRC8E, CTD-2540L5.9, IL20, RP11-299H22.3, MID1, ELK1, MAPK6, FNIP1, OR7E100P, AC133644.3, DKK1, RP11-78F17.3, ATP13A3,
RP11-737O24.3, MTND5P26, AC091813.2, RMND5A, NGF, ATG12, ALOXE3, OTUD3, VPS18, GABRQ, RP11-95M15.2, ZNF35, RP11-618P13.1, CBL, FTH1P15, SLC7A5P1, BACH1, FEM1C, RNF103, CBLIF, RP11-59E19.3, RP11-299H22.4, DUSP3, TAF4B, IQCJ-SCHIP1,
IRS2, AC068491.3, RFPL4A, PATL1, VAC14, RLF, AC009303.3, NR1D1, AC002075.3, MXD1, H1-6, CHD1, ZNF654, RP11-529H22.1, SRFBP1, RBM15, TRIML1, PTPRR, MIMS1, PPP1R15A, ARL14EPL, C11orf87, ZNF335, LRRC37A15P, LINC00431,
ETF1, MEX3B, MYSM1, GPR176, LONRF2P1, RND3, COLEC10, PAQR3, ADCY10, SP4, LCORL, ELL, EIF3FP1, AC073109.2, THAP1, HNRNPA3P9, AOC2, KRT18P7, CTD-2287O16.3, CTSA, SH2D5, AMDHD2, POTEM, GPATCH3, NAP1L4P1,
OSBPL8, AC139712.2, ADAM21, PYDC2, ZNF281, CELF1, SACK1G, RP11-294C11.8, TRMT61A, B3GNT5, MMP3, RP11-294C11.7, OR4H6P, GADD45B, ITPRIP, POLR3D, GJA9, RP11-294C11.3, TNRC18P1, UBTD2, ADAM20P3, RP11-697E23.1, NAA11, NCOA3, RNF114,
PRPF19P1, MAGEA3, NLRP10, ANKRD50, RP11-294C11.11, RP11-393I2.2, ADAM20, SUMO4, CTU1, PUM1, SGCZ, PALM2AKAP2, CTD-2083E4.5, PLPP4, SPMIP2, KDSR, PDE7B, RP11-575G13.2, OR4Q1P, OSER1, AC171558.1, ATG14, SLC3A2, PLAGL2, CLCF1,
ABHD5, HIF1A, OVGP1, RP11-635N19.2, PI4K2A, ZSWIM4, RP11-235P11.1, AC171558.2, IL13RA2, TARDBPP1, ALX1, MAGEA2, RNASEH1P1, HAUS6P2, KLF7, RP11-392O18.2, ZBED6, DOK5, SLC7A5P2, RPL7P18, ZSCAN20, COX6A1P2, BAGE2, NEU1, AC171558.3,
TFAP2E, RYBP, COQ10BP2, ILRUN, RPS3P2, RP11-294C11.1, OR4F15, RPS19P6, MAGEB1, RP11-651J20.1, OR11J2P, PLEKHM1, TATDN1P1, HMGB1P14, SOCS1, TXLNG, GNA13, RPL21P133, ZNF695, CTD-2010I16.1, CYP4A22, ZNF322P1, LVRN, TOR1B, UAP1L1,
RP6-99M1.1, CCT5P1, CBARP, ZBTB34, ZNF473, RP11-341G5.2, ATG2A, TRPM7, CPA4, PMAIP1, AC010240.2, RP11-193H5.2, CALCR, UCN2, PPP2R2A, GCNT7, OR11J5P, TEAD1, HIVEP1, SPANXB1, TRIML2, MAP3K9, RPL7AP65, HTR5BP, KITLG,
ZBTB40, PPP1R15B, FOXN2, CLDND1, MIPEPP1, DOHH, KPNA4, IL12A, MED1, DRC2, MTND4P32, CBX4, KYAT1, CSAG2, RP11-201O14.1, TGIF2-RAB5IF, CWC22, KLHL15, HEXB, AC007919.18, RBM12, ENTPD7, KLHL26, CDC42P5, RBM27
